Organism: Homo sapiens
Source: Enrichr library BioPlex 2017
Set type: proteins that physically interact with the named protein or belong to its complex
Resource: http://bioplex.hms.harvard.edu/

Genes (23):
- VWCE (von Willebrand factor C and EGF domains)
- TMEM92 (transmembrane protein 92)
- HTR3C (5-hydroxytryptamine receptor 3C)
- VNN2 (vanin 2)
- TCTN2 (tectonic family member 2)
- CD1E (CD1e molecule)
- PCDHA4 (protocadherin alpha 4)
- SCNN1D (sodium channel epithelial 1 subunit delta)
- GABRA3 (gamma-aminobutyric acid type A receptor subunit alpha3)
- NCEH1 (neutral cholesterol ester hydrolase 1)
- B3GNT1
- NRG1 (neuregulin 1)
- MPPE1 (metallophosphoesterase 1)
- GGT7 (gamma-glutamyltransferase 7)
- CD244 (CD244 molecule)
- NRROS (negative regulator of reactive oxygen species)
- RFTN2 (raftlin family member 2)
- TMPRSS12 (transmembrane serine protease 12)
- PCDHGB4 (protocadherin gamma subfamily B, 4)
- UPK1A (uroplakin 1A)
- HTR3A (5-hydroxytryptamine receptor 3A)
- ZACN (zinc activated ion channel)
- PCDHB7 (protocadherin beta 7)

Set: POMT1
